DNA topoisomerase type II (double strand cut, ATP-hydrolyzing) activity
Aspergillus nidulans FGSC A4, Gene Ontology annotations

Catalysis of a DNA topological transformation by transiently cleaving a pair of complementary DNA strands to form a gate through which a second double-stranded DNA segment is passed, after which the severed strands in the first DNA segment are rejoined, driven by ATP hydrolysis. The enzyme changes the linking number in multiples of 2.

Identifier: GO:0003918
Synonyms: DNA topoisomerase type II activity
Parent terms: is a DNA topoisomerase activity; is a ATP-dependent activity, acting on DNA
Aspect: molecular function
Evidence codes: IBA biological aspect of ancestor; IEA electronic annotation; ISS sequence or structural similarity

Genes annotated directly (2):
- ANIA_08259 (putative meiosis-specific topoisomerase Spo11): enables, IEA
- ANIA_05406 (DNA topoisomerase 2): enables, IBA; IEA; ISS PMID:10452949
